non-neuronal_cell
Homo sapiens, Enrichr library Jensen TISSUES

Set type: genes or proteins expressed in a tissue or cell type
Resource: http://tissues.jensenlab.org/

Genes (39):
- CHRNA4 (cholinergic receptor nicotinic alpha 4 subunit)
- C2CD5 (C2 calcium dependent domain containing 5)
- NTRK2 (neurotrophic receptor tyrosine kinase 2)
- CNTF (ciliary neurotrophic factor)
- RCOR1 (REST corepressor 1)
- MAP2 (microtubule associated protein 2)
- STMN2 (stathmin 2)
- TAC1 (tachykinin precursor 1)
- BDNF (brain derived neurotrophic factor)
- SLC18A3 (solute carrier family 18 member A3)
- TRPA1 (transient receptor potential cation channel subfamily A member 1)
- NTF3 (neurotrophin 3)
- APBB1 (amyloid beta precursor protein binding family B member 1)
- SOD1 (superoxide dismutase 1)
- MICALL1 (MICAL like 1)
- RBFOX3 (RNA binding fox-1 homolog 3)
- GFAP (glial fibrillary acidic protein)
- NGF (nerve growth factor)
- NTF4 (neurotrophin 4)
- SYN1 (synapsin I)
- NSF (N-ethylmaleimide sensitive factor, vesicle fusing ATPase)
- TRPV1 (transient receptor potential cation channel subfamily V member 1)
- NTRK1 (neurotrophic receptor tyrosine kinase 1)
- ANK1 (ankyrin 1)
- NLGN1 (neuroligin 1)
- WDR47 (WD repeat domain 47)
- DBN1 (drebrin 1)
- NGFR (nerve growth factor receptor)
- REST (RE1 silencing transcription factor)
- VAPA (VAMP associated protein A)
- HTT (huntingtin)
- VAMP2 (vesicle associated membrane protein 2)
- BRINP1 (BMP/retinoic acid inducible neural specific 1)
- SHPK (sedoheptulokinase)
- NPS (neuropeptide S)
- PHF21A (PHD finger protein 21A)
- NTRK3 (neurotrophic receptor tyrosine kinase 3)
- CDK5 (cyclin dependent kinase 5)
- SNAP23 (synaptosome associated protein 23)
